# saga complex

Organism: Homo sapiens
Source: Harmonizome dataset COMPARTMENTS Curated Protein Localization Evidence Scores
Set type: cellular component
Association: protein-cellular component associations by integrating evidence from manual literature curation
Measurement: association by literature curation

A SAGA-type histone acetyltransferase complex that contains Spt8 (in budding yeast) or a homolog thereof; additional polypeptides include Spt group, consisting of Spt7, Spt3, and Spt20/Ada5, which interact with the TATA-binding protein (TBP); the Ada group, consisting of Ada1, Ada2, Ada3, Ada4/Gcn5, and Ada5/Spt20, which is functionally linked to the nucleosomal HAT activity; Tra1, an ATM/PI-3 kinase-related protein that targets DNA-bound activators for recruitment to promoters; the TBP-associated factor (TAF) proteins, consisting of Taf5, Taf6, Taf9, Taf10, and Taf12, which mediate nucleosomal HAT activity and are thought to help recruit the basal transcription machinery. (Gene Ontology, GO_0000124)

Genes (4):
USP22, ATXN7L3, ENY2, SUPT20H
